Factor: Tfap4 (transcription factor AP4)
Species: Mus musculus
Database: ChIP-Atlas target genes
Method: ChIP-seq peaks within 1 kb of the transcription start site, averaged over public experiments; at most 1,000 genes are listed

Genes ranked by mean peak score (1000):
Xndc1, Rnf121, Pgpep1, Trip4, Stx8, Cfap52, Clptm1l, Secisbp2l, Mafa, Trip12, Fbxo36, Usp35, Kctd21, Natd1, Zfp398, Rpe, Lig4, Atosb, Mon2, Scrt1, Gsn, Trp53inp1, Aco1, Tsr3, Gnptg,
Osbpl8, Zswim8, Gpr107, Hif1a, Bbln, Wdfy1, Chfr, Esrra, Nme1, Prdm4, Arpc1a, Wdr27, 1600012H06Rik, Rnf14, Tmem120b, Zfp513, Med13, Trp53inp2, Ypel3, Qrich1, Dpp9, Ypel5, Naca, Usp32, Gar1,
Susd6, Puf60, Als2, Naa60, Nudcd3, Med6, Nob1, Snx3, Dclre1c, Vps18, Calcoco1, H3f3b, Mob3c, Adpgk, Slc25a11, Rnf167, Jtb, Tfap4, Cmss1, Gadd45g, Insr, Btbd10, Arid3b, Gle1, Ppard,
Amdhd2, Hmox1, Stx11, Ost4, Kdm4c, Afmid, Dgat1, Utp23, H2az2, Cpeb4, Shprh, Stoml2, Rit1, Prkcb, Wdtc1, Ppp2r5b, Pigm, Ado, Chst11, Xpnpep1, Pikfyve, Idh1, Dcaf5, Nphp4, Kcnab2,
Ascc3, Fancd2, Emc3, Hint3, Prmt2, Hcfc2, Stx7, Bmf, Smim7, Pgap1, Zfand3, Sqstm1, Tep1, D17H6S53E, Rbx1, Nop14, Grk4, Vps45, Psmd3, Pias1, Mob4, Adnp, Kri1, Aak1, Tmf1,
Tmem106b, Dstyk, Slc6a9, Atxn7l2, Cep78, Urod, Hectd3, Slc35a5, Atg3, Chmp6, Tsc2, Nthl1, Sugp2, Armc6, Crip2, Ccdc186, Taldo1, Pgam5, Eml5, Tex14, Rad51c, Rmc1, Spata6, Kmt2a, Zfp882,
Wfs1, Tmem9b, Usp12, Atp10d, Tinf2, Tuba1c, Dbt, Commd3, Pagr1a, Nup85, Fkbp1a, Slc12a6, Cyren, Plekho2, Imp3, Tbc1d13, Esco1, Dgat2, Scamp4, Adat3, Herc3, Acap2, Limk1, Gpd1l, Pdia3,
Catsper2, Prpf40b, Eif4a3, Zfp740, Cltc, Tonsl, Fbxo30, Sart3, Iscu, Usp1, Cd2ap, Maf, Ggact, Drg2, Ptgr2, Uchl5, Ro60, Pierce2, Ccpg1, Lrif1, Zbp1, Dnajb1, Rsph3a, Rap2b, Dock10,
Slc35g1, Fam98a, Nudt19, Kbtbd7, Phc2, Lss, Angptl4, Trim26, Fam111a, Denr, Itm2b, Dnajc11, Abhd13, Zdhhc9, Mrpl52, Gnpda1, Atrn, Gss, Msh6, Srr, Smg6, Fam13b, Ski, Myo9b, Haus8,
Get4, Resf1, Snrnp27, Ifrd2, Atf7ip, Rad51ap1, Ferry3, Commd10, Wdr7, Cops6, Slc25a32, Dcaf13, Smyd4, Rpa1, Itprid2, Psmd4, Mob1b, Pim1, Siah2, Tsc1, Cwc25, Mospd3, Eepd1, Wsb2, Pold3,
Tnip2, Serinc3, Plaa, Lamtor4, Tgfbr2, Brox, Aida, Cpsf1, Mapk7, Atp6v0d1, Flt3l, Srsf2, Mfsd11, Rnasek, Clta, Strn, Sdf2l1, Tcte3, Sft2d3, Dynlt2a2, Dynlt2a3, Zfp433, Gm32687, Fbxo5, Tpd52l2,
Stam2, Zfyve1, Aacs, Nub1, Id3, Ccno, Gnb2, Exoc4, Uqcc3, Birc5, Naa25, Urb2, Taf5l, B3gnt9, Six5, Ppp1r16b, Azin1, Ermard, Aldoa, Mrps31, Hsd11b1, Pde8a, Zfp3, Tatdn2, Manba,
Mrps16, Cbx5, Ikzf5, Acadsb, Snx17, Eif2b4, Pitx3, U2surp, Akap1, Kiz, Vps37a, Cnot7, Pxk, Ncapg2, Dop1b, Anapc5, Mynn, Dennd10, Arhgap45, Cmtm7, Palld, Lgr6, Poc1a, Cdkl2, Dhx16,
Pex19, N4bp2, Rrm2, Tspan4, Polr2l, Ermardl1, Stat3, Ubap2, Tmub1, Chmp4b, Atad2, Actr3, Rsph3b, Ccdc166, Ddah2, Srp54c, Srp54b, Dnajc8, Atp5if1, Scrib, Mafk, Snx32, Fbxl15, Zfp622, Nfyb,
Nsfl1c, Bnip3l, Ranbp3, Nup133, AW549877, Ap1g1, Mto1, Sympk, Polr3g, Mblac2, Foxa3, Npat, Castor2, Atm, H4c14, Ermardl2, Ubtd1, Mms19, Tedc1, Abcf1, Ndufs5, Xtbd1, Galk1, Ccnt2, Hmgn2,
Mapk6, Zfp655, Rnf7, Kdm5b, Nanos1, Ankrd24, Dnajc1, Chac1, Idh3a, Emsy, Stard5, Ifit3b, Wdr47, Serinc5, Erlin2, Lrp11, Yars1, S100pbp, Gab3, Asah1, Ptk2, Ubfd1, Ears2, Parp4, Mtf2,
Czib, Irak1bp1, Asnsd1, Asdurf, Akap10, Vti1b, Gorasp2, Ddost, Bcl7c, Glipr2, Cep68, Ctnnb1, Atp6v0a1, Wdr90, Rrbp1, Pcnx3, Map3k11, Arl6ip5, Ppat, Paics, Pkm, Nbeal1, Snap47, Jmjd4, Ppp4r2,
Supt4a, Tmem165, Surf4, Stkld1, Crebl2, Wrnip1, Pdik1l, Rara, Fitm2, Mcoln1, Lsm5, Bcl10, Sec61a1, Dnajb5, Srp54a, Ulk3, Zbtb2, Sspn, Ndufv2, Bcl2l11, Borcs6, Pacc1, Herpud2, Rbfa, Bud13,
Ntaq1, Reep5, Acat1, Tpmt, Kdm1b, Fra10ac1, Nrbp1, Bach1, Zmat3, Qtman, Serpinb6a, Ripk1, Iqch, Aagab, Trmt112, Prdx5, Ptpn23, Phf13, Isca1, Rabl6, Pip4k2c, Cox5a, Safb2, Safb, Sytl1,
Stau1, Ppp1ccb, Ppp1cc, Ncbp2, Ncbp2as2, Hpf1, Vps26c, Sertad2, Abcc10, Clptm1, Cic, Rcsd1, Psap, Hspa12a, Eno4, Tmem140, Drc2, Mrps35, Atp6v1c1, Opa1, Haspin, Eps15, Churc1, Neu1, Mad2l2,
Abracl, Ube2h, Trappc1, Cntrob, Ncbp3, Vps52, Rps18, Ube3c, Yme1l1, Mastl, Tubb4b, Kmt2b, Pik3r3, Triap1, Gatc, Tnfaip8, Dnlz, Ndrg3, Scaf1, Faap100, Rpl27, Barhl1, Insig2, Hexa, Fbxw7,
Kremen1, Ube2d3, R3hcc1l, Pla2g15, Zfp41, Rpusd4, Sir2l1, Cenpu, Slc39a13, Ddit4, Prkcd, Srsf11, Syap1, Ripk2, Klf16, Rab22a, Txndc16, Gpr137c, Usp28, Nfkbia, B3gnt2, Lamtor3, Psmb2, Ippk, Spef2,
Larp4, Caap1, Phf20, Rreb1, Pcx, Ormdl3, Mtres1, Pik3r1, Mrpl23, Nfat5, 5031439G07Rik, Mafb, Sco2, Kcnk5, Ggnbp2, Fank1, Dhx32, Gale, Rhot1, Phf23, Polr3e, Tent5b, Med9, Lta, Disp2,
Pet117, Kat14, App, Slf2, Cc2d1b, Surf6, Syvn1, Rab5b, C9orf72, Pwwp3a, Ublcp1, Angel1, Dlgap4, Dcp1a, Satb1, Capns1, Lbh, Degs1, Rgs2, Fig4, Ak9, Vgf, Setd1a, Arl8b, Abcb9,
Rnf166, Prr14l, Klhl21, Kdm3b, Ctu2, Exoc7, Ciao3, Chaf1b, H3c6, Xpc, Lsm3, Optn, Atp9b, Dhodh, D5Ertd579e, Cpap, Pink1, Exoc5, Ap5m1, Sp2, Rab10, Pdss2, Osbpl9, Tob2, Ptpa,
Crat, Snx1, Ube2b, Poli, Itgb2, Cnot10, Sepsecs, Nudt9, Zfp28, Rnaset2b, Nagk, Cdyl, Ddhd1, Zfp54, Thg1l, Ythdf2, Kpnb1, Dennd4b, Tmem198b, Dnajc14, Mcm2, Wwp1, Hk1, Dcaf10, Snrpb,
Etv2, Txndc12, Btf3l4, Polr1d, Lnx2, Zfp341, Arhgap30, Chek1, Tmem181a, Adrm1, Hacl2, Copg2, Yipf4, Ptcd2, Orc4, Mrps27, Mbd5, Tars1, Ezh1, Tut7, Prdm10, Rffl, Cast, Actr1b, Spg11,
Vezf1, Psmc2, Mapkapk5, Uspl1, Myo6, Cacng2, Gfi1, Akap13, Tox4, Rab2b, Bod1l, Rnaset2a, Npcd, Cbx6, Vamp4, Med17, Ube2g1, Appl1, Tsfm, Sertad3, Galk2, Gne, Dffb, Cep104, Nup93,
Twf1, Synrg, Faf1, Ap4e1, Klc3, Cnnm2, Il16, Golga5, Ranbp2, 9430015G10Rik, Cyb5r4, Sec11c, Ier3ip1, Xbp1, Pacsin1, Usp3, Ino80d, Calm1, Cmpk1, Ccs, Ccdc87, Agrn, Abl2, Atp6v1g1, Pard6a,
Acd, G3bp2, Cox6c, Tpm4, Plcl1, Uso1, Pim3, Ttc4, Tjp3, Trabd, Slc38a12, Nat9, Wdr26, Ano10, Ninj1, Ist1, Glul, Api5, Unc13a, Rer1, Morn1, Kctd5, Ipo9, Tamm41, Trmt2a,
Ranbp1, Nup153, Garre1, Atxn2l, Sh3glb1, Mysm1, Tsnax, H3c7, Ap3d1, Phf7, Bap1, Prkab2, Rfk, Trim68, Brpf1, Zdhhc20, Ppp1r7, Pask, Paqr3, Notch2, Fam110a, Trim37, Spring1, Rnft2, Mettl22,
Lmbr1l, Spa17, Siae, Supt5, Fyco1, Usp22, Dnajc2, Ttc7, C1galt1, Mettl25b, Isg20l2, Cgrrf1, Agbl3, Per1, Madd, Txndc9, Pabpc4, Eif5b, Dhx40, Dhcr7, Cct8, Arf5, Gpr132, Zfp51, Cyb5r3,
Pycard, Abhd18, Champ1, Ccne2, Gtf2h3, Eif2b1, Ccdc85c, Hivep2, Eif2s1, Atp6v1d, Tmem116, Fam193a, Erp29, Ttc32, Tcn2, B3galt4, Wbp2, Pgm2l1, Nfkbiz, Nbr1, Brca1, Tas1r1, Pa2g4, Nol9, Tmed2,
Cmc2, Cenpn, Rpl35a, Iqcg, Wdr55, Sptlc1, Rad54l2, Pfdn4, Fpgs, Akirin1, Ncoa1, Cluh, Zcrb1, Pphln1, Picalm, Larp1b, Tmem175, Gak, Phf10, Per2, Cdc37, Drap1, AI837181, Zfpl1, Cdca5,
Actn4, Plekhf2, Kmt2c, Atl2, Nrm, Ndc1, Bbs4, Atg7, Tmem250, Nbas, Ubqln4, Lamtor2, Clec16a, Plekha1, Smu1, Metrnl, Mtch2, Acp5, Tmem87b, Snapc4, Tmem248, Upf3a, Mapk8, Sos1, Snx8,
Nomo1, Arnt, Mfsd8, Rab39a, Paxip1, Diaph1, Zfp868, Slc33a1, Pcmtd1, Palb2, Dctn5, Uckl1, Cenps, Nup54, Washc5, Nsmce2, Mbd2, Chd8, Rab30, Fam50a, Wdr76, Skic8, Mfap1a, Usp19, Tial1,
Pnpla8, Ogfod2, St8sia4, Ndufb7, Morf4l1, Kxd1, Gpcpd1, Brd4, Pcmt1, Kctd3, Trpc4ap, Mrpl55, Lonp2, Mks1, Carhsp1, Rragc, Abr, Nipsnap2, Gng2, Ep400, Avl9, Tbc1d7, Peds1, Akr1b1, Gadd45b,
Taf11, Anks1, Snx12, Sfxn1, Sec62, Ap5s1, Arid5a, Selenoo, Ocel1, Mterf1a, Rbm48, Pex1, Gmfb, Zfp217, Lat, Harbi1, Atg13, Taf9, Rad17, Mrpl44, Morc3, Ak6, Ift46, Arf1, Por,
Ndufa10, Prpf38a, Orc1, Nol7, Eri3, Ccdc126, Rnf44, Nutf2, Pkn2, Psmg1, Egln2, Tollip, Asb7, Zbtb18, Rab11fip1, Arih1, Pes1, Cdc42se2, Zfp143, Uhrf1, Tmem101, Trim62, Sh3gl1, Osgin2, Hivep1,
Xpnpep3, St13, Snn, Hes6, Snip1, Slc25a16, Oga, Dnali1, Rps20, Pcnp, Zcwpw2, Pmm1, Mlycd, Clic4, Azi2, Adprs, Wdr70, Snrpc, Aasdh, Tfeb, Rps29, Mmd, Kif5b, Mvk, Mmab
